Organism: Escherichia coli K-12
Source: Gene Ontology annotations
Aspect: molecular function
Evidence codes: IDA direct assay; IEA electronic annotation

Genes annotated directly (3):
- appA (periplasmic phosphoanhydride phosphatase/multiple inositol-polyphosphate phosphatase): enables, IDA PMID:6282821
- rnm (RNase AM): enables, IDA PMID:25871919
- umpG (broad specificity 5'(3')-nucleotidase and polyphosphatase): enables, IEA

Further genes annotated to more specific terms (8):
cpdB, cysQ, umpH, ushA, yfbR, yfdR, yjjG, yrfG

GO term: nucleotidase activity
Catalysis of the reaction: a nucleotide + H2O = a nucleoside + phosphate.
Identifier: GO:0008252
Parent terms: is a phosphatase activity
Child terms with annotated genes: 5'-nucleotidase activity (7); 3'-nucleotidase activity (2); 3'(2'),5'-bisphosphate nucleotidase activity (1)
